CREB5 (cAMP responsive element binding protein 5)
Homo sapiens, ChEA3 tissue library, all tissues

Content: genes co-expressed with the factor in samples of this tissue

Co-expressed genes (300):
P2RY13, GCA, VNN2, TNFRSF10C, TMEM154, MNDA, FPR2, MXD1, SSH2, CXCR2, TLR6, TLR8, PROK2, FPR1, GLT1D1, SIRPB1, FCGR3B, CEACAM3, NAMPT, RASSF2, TLR1, CXCR1, ADGRE3, CR1, RIPOR2,
EVI2B, RP11-393I2.2, RNF149, CSF2RB, LRRK2, FOXG1, CLEC7A, FFAR2, MEFV, PLXNC1, RASGRP4, NLRP12, MEGF9, CCR3, NHSL2, NFAM1, CLEC4E, CSF3R, NCF2, CPPED1, STEAP4, MMP25, TLR2, SIGLEC5, AQP9,
LIX1, RNF139, LILRB3, TLR4, MYO1F, ZDHHC18, LILRA2, GLI3, FAM171B, TREML2, NIBAN1, TREM1, C9orf72, ADGRG3, NADK, SORL1, ITGAX, TREML4, BCL6, SIRPB2, LILRA1, LRRC25, TMEM47, IL17RA, NR2E1,
JAML, CYP4F3, SLC12A6, LILRA6, FAM157A, DYSF, SMAP2, TMEM71, FGL2, FRAT1, NCF1B, LITAF, C5AR1, ITGB8, LYN, ABTB1, SMCHD1, XPO6, TECPR2, OGFRL1, AFTPH, ATG16L2, INKA2, PTPRC, APOBEC3A,
GPM6B, HCG27, CDO1, FBXL5, QKI, VSIR, TAS2R40, CTSS, GGT2P, HCK, APAF1, AC018755.18, CHST15, C10orf105, NAIP, CFP, ALOX5, CLEC4D, SELL, HRH2, VNN3P, IL1R2, RESF1, LIPN, TET2,
TXNIP, PHF21A, CELF2, LYST, NLRC4, NOD2, ADGRE2, ITM2B, DENND3, CLEC12A, ADGRE5, ZBP1, APOBR, PTAFR, MX2, NCF1, LPAR2, SLITRK2, SIGLEC14, IL6R, DPEP2, ANKRD44, PTPRZ1, THEMIS2, SLC11A1,
SNCAIP, SLC1A3, RP13-1056D16.2, PELI1, USP15, ARHGAP26, FYB1, MOB3A, RP11-925D8.3, FGR, ALPK1, ZDHHC17, DDX60L, DOCK8, MGAM, RP11-206L10.2, SEC14L1, PTN, RGS2, GLIPR2, ARRB2, RP11-44F14.1, IGSF6, SIGLEC9, RP1-229K20.5,
HMGCS1, AC006987.4, ADAM8, SALL3, CFLAR, MSRB1, CD300LB, WAS, AOAH, WIPF1, POU3F3, LILRA5, BACH1, PLBD1, ARHGAP9, FRAT2, MCL1, IFITM2, DOCK5, CTD-3088G3.8, KCNE3, TMPRSS11GP, SLC15A4, SLC25A37, MOXD1,
ACSL1, TREML3P, EIF4E3, ARHGAP25, CYTH4, TLR9, FMNL1, CLEC12B, CREB1, SPI1, DOK5, VCAM1, PREX1, R3HDM4, SELPLG, TRANK1, TUT7, MSL1, CTD-2195M15.1, MPEG1, MTND5P32, SIRPD, TTYH1, LCP1, FCGR1BP,
PHOSPHO1, FCGR2C, DCAF13P3, RICTOR, RP3-363L9.1, DOK3, CDC42SE1, ADGRE4P, RP11-120K18.3, DCAF13P1, S100A9, FCGR3A, PIK3CD, PON2, GMIP, VEPH1, NTNG2, RP4-576H24.2, APBB1IP, FCN1, CYB5R4, GLYATL1P2, USP3, CNTNAP3, BST1,
CREBRF, PILRA, SRGAP2B, BRPF1, SDCBP, NIN, NKTR, GSX2, TIGD1, PTPRJ, FGD3, ZBTB34, NFIA, HCAR2, GPCPD1, RFX4, PADI4, CARD8, NBPF14, KMT2C, SLC45A4, HSPE1P18, NBPF26, NCF1C, MPPED2,
RASSF3, ARHGAP30, ARHGAP21, HCAR3, SOS2, ICAM3, DENND5A, FABP7, RNF24, BOD1L1, NBEAL2, CNN3, NUMB, WDFY3, SLC12A9, SYBU, ARMH4, IRAK3, SPAG9, RP2, SECTM1, CASS4, MTCYBP23, AGO4, SYNE2
